ventriculo bulbo valve morphogenesis
Danio rerio, ZFIN single-gene phenotypes, by affected structure or process

The process in which the structure of the ventriculo bulbo valve is generated and organized.

Identifier: GO:0003187
Parent terms: is a heart valve morphogenesis; part of ventriculo bulbo valve development
Child terms with annotated genes: ventriculo bulbo valve formation (1)
Aspect: biological process

Genes whose perturbation gives this phenotype (4):
- notch1b (notch receptor 1b): (decreased process quality) notch1b<sa11236/sa11236>; y173Tg; zf495Tg ZDB-PUB-190917-1; (delayed) notch1b<sa11236/sa11236>; y173Tg; zf495Tg ZDB-PUB-190917-1
- klf2a (KLF transcription factor 2a): (delayed) klf2a<ig4/ig4>; rk8Tg; ubs3Tg ZDB-PUB-190917-1
- yap1 (Yes1 associated transcriptional regulator): (decreased process quality) yap1<fu48/fu48> ZDB-PUB-190917-1
- pkd2 (polycystic kidney disease 2): (decreased process quality) pkd2<tc321/tc321>; y173Tg; zf495Tg ZDB-PUB-190917-1

Further genes annotated to more specific terms (1):
- egr3 (early growth response 3)
